mRNA cis splicing, via spliceosome (GO:0045292)
Caenorhabditis elegans, WormEnrichr library Coexpression Predicted GO Biological Process 2018

Set type: genes predicted for the term from their co-expression with genes already linked to it

Genes (140):
F33H2.3, mrg-1, mag-1, dss-1, cgp-1, crn-1, smo-1, uaf-2, rbx-1, rsp-2, top-1, smu-2, hel-1, cks-1, prp-40, pmlr-1, rnp-4, pph-6, rnp-7, ash-2, ned-8, memb-1, snrp-3, cul-1, spcs-2,
frg-1, efl-1, pbrm-1, dpff-1, ran-1, bub-3, ensa-1, ubc-18, apc-11, rnp-3, snr-3, F56F11.4, rsp-3, dlc-1, arv-1, pola-1, lin-37, snr-6, cdl-1, baf-1, tba-1, csc-1, cec-4, cyk-4, ssup-72,
tipn-1, taf-10, cyn-10, lin-53, snfc-5, act-2, kin-10, snr-4, rsp-4, npp-18, chaf-1, sld-5, gtf-2F2, sex-1, flh-3, cdk-1, fndc-1, rnp-2, mdt-18, ccch-5, snu-13, pap-1, hrpa-1, mis-12, eme-1,
sas-6, mog-3, set-1, cir-1, cyb-3, kle-2, snr-5, ceh-21, hcp-6, rbm-22, cfim-1, cyb-1, ubc-9, Y48A6B.3, knl-3, dpy-30, pdr-1, cyn-12, K08E4.2, ced-9, lsm-4, snr-1, rpa-2, rsp-8, ari-1.2,
rfc-3, ceh-39, elof-1, F49C12.11, evl-18, mei-1, rpb-7, cpf-2, acin-1, let-49, cpsf-4, hpl-2, ubc-3, asd-1, kbp-2, mdf-2, mdt-19, lin-54, his-72, pcn-1, dscc-1, lsm-1, ung-1, T24H7.2, lsm-3,
ccdc-55, brc-1, sut-6, bir-1, sam-4, sftb-6, zen-4, rsp-6, T19H12.2, vps-72, lin-65, pen-2, saps-1, F22B5.10, bud-31
